Organism: Saccharomyces cerevisiae S288C
Source: Saccharomyces Genome Database phenotype annotations

Genes whose perturbation gives this phenotype (1):
- SSE1 (adenyl-nucleotide exchange factor SSE1): reduction of function, classical genetics, same results with other alleles: G41D, G50D, D236N, G342D, E370K PMID:23797105

Phenotype: prion inheritance: absent
The transmission of prions from a mother cell to a daughter cell during budding.
